Organism: Sus scrofa
Source: Gene Ontology annotations
Aspect: biological process
Evidence codes: IBA biological aspect of ancestor; IEA electronic annotation

Genes annotated directly (6):
- ACVR1B (activin A receptor type 1B): involved in, IEA
- ACVR1C (activin A receptor type 1C): involved in, IEA
- CFC1 (cryptic, EGF-CFC family member 1): involved in, IBA
- I3LUB6: involved in, IBA; IEA
- NODAL (nodal growth differentiation factor): involved in, IBA; IEA
- SMAD2 (SMAD family member 2): involved in, IEA

GO term: nodal signaling pathway
The series of molecular signals initiated by nodal protein binding to an activin receptor on the surface of a target cell, and ending with the regulation of a downstream cellular process, e.g. transcription.
Identifier: GO:0038092
Synonyms: nodal signaling; nodal signalling pathway
Parent terms: is a activin receptor signaling pathway
